Organism: Homo sapiens
Source: GenCC gene-disease validity submissions

Genes (1):
- METTL5 (methyltransferase 5, N6-adenosine): moderate (autosomal recessive, Ambry Genetics); strong (autosomal recessive, Labcorp Genetics (formerly Invitae)) PMID:27457812 PMID:28097321; strong (autosomal recessive, G2P) PMID:31564433; strong (autosomal recessive, PanelApp Australia) PMID:29302074 PMID:31564433

Disease: intellectual developmental disorder, autosomal recessive 72
Identifier: MONDO:0032860
